CDC5L (cell division cycle 5 like)
Homo sapiens, ChEA3 tissue library, osteoblast

Content: genes co-expressed with the factor in samples of this tissue

Co-expressed genes (300):
CSE1L, PPAT, ZW10, XRCC5, NUP155, POLA1, EIF2S1, RAD18, RRM1, RBMX, MSH6, WDHD1, CIP2A, PAICS, YWHAQ, NUP54, ERCC6L, NOL11, CCDC77, BLM, NUP107, TDP1, ZGRF1, MSH2, MELK,
GSTCD, UBA2, TOPBP1, ATAD2, NUP43, MASTL, TCP1, NDC1, DNA2, EXO1, STIL, CEP128, PPP2CA, LIN9, COIL, KNTC1, CPSF3, MMS22L, GMPS, MTBP, FIRRM, POLR2D, FANCD2, ZWILCH, CKAP2L,
DTL, HAUS2, BRIP1, ECT2, DDIAS, FBXO5, SLBP, SF3A3, NUP88, CCT2, RFC3, ATAD5, RRM2, TTK, TSN, NCAPG, KIF24, FANCI, PA2G4, MIS18BP1, RFWD3, CCT8, NEIL3, MCMBP, CDC23,
CDC7, XRCC6, WDR76, GLO1, MCM10, PHF6, KLHL23, POLE3, NUP205, TRIP13, HELLS, FANCM, BRCA2, KIF15, RACGAP1, HDAC2, RBL1, KIF20B, RAN, ORC1, NUP153, CCDC138, PRPF40A, NCAPH, HNRNPK,
SSRP1, KIF4A, RAD54L, SKA3, FAM111B, CNOT7, POLE2, CCNE2, PTMA, POLD3, YWHAE, CCDC15, RAD54B, GINS1, CENPK, CYRIB, PRIM1, KIF11, TEX10, SRSF1, CCT5, FANCB, DEPDC1, CHAF1B, CEP72,
NCAPD3, CHEK1, LYPLA1, KIF18A, MCM3, MTREX, PTGES3, BUB1B, MCM4, PLK4, MCM8, PARP2, NUSAP1, SLF1, EME1, CDK1, PSME3IP1, DSN1, RAD51AP1, SASS6, BUB1, DHFR, HAUS6, SNRNP40, MTFR2,
CCNA2, IMMT, ZWINT, POLQ, TPX2, EXOSC9, FAF1, NXT2, ILF2, BRCA1, DEPDC1B, POC5, SAE1, GLE1, DNAJC9, USP1, RAD51, SMC2, ASF1B, BARD1, KARS1, VDAC1, SRSF3, VDAC3, SUZ12,
JPT2, FBXO43, HBS1L, COPS3, SORD, ZNF530, CDC6, POLA2, CDCA5, HMGN2, CKAP2, SMC4, CCT6A, ZNF887P, NUDT21, HMMR, HJURP, KIF2C, CDCA7, TUBB4B, DHX9, HSF2, C4orf46, TMPO, GINS3,
JPT1, ERI1, CCT7, SHCBP1, PPP2R5D, RPL7L1, SUV39H2, CENPO, BUD13, USP10, ENO1, CEP152, TTI1, CDC45, KDM4D, PRR11, RFC1, TRAIP, TUBA1B, MAD2L1, CCT3, RBBP4, CDCA8, SMC3, FANCG,
CYB5B, PAK1, GINS4, PCNA, PRC1, HSPA14, CSTF3, FOXM1, TFAM, RFC5, DHX15, NAP1L4, CENPU, RAE1, H2AZ1, MYBL2, TIFA, C5orf34, POLR1E, SUPT16H, E2F1, TIMELESS, USP37, CCNB2, PRPF38A,
KIF22, CTDSPL2, SLC25A10, ACTL6A, KIF14, HSPD1, KIFC1, RHBDL3, UTP18, PSMD11, AC004381.6, NONO, FASTKD3, EZH2, STMN1, PSMD1, FIGNL1, RMI2, SLC25A17, TUBA1C, DDX19B, CDC25C, CDC25A, RRP36, GINS2,
UCHL5, DDX18, SPAG5, BNC1, UBE2N, SGO2, TPI1, DARS2, CCDC18, MCM2, FANCA, SFMBT1, CEP55, UBE2C, RBBP7, FANCL, TUBB, HASPIN, SACK1D, TACC3, FAM161A, RPA1, DLGAP5, TYMS, GNL3
